Organism: Homo sapiens
Source: Enrichr library Rummagene transcription factors
Set type: gene sets mined from supplementary tables of open-access papers
Resource: https://rummagene.com/

Genes (1749):
AANAT ABCA1 ABCA12 ABCA13 ABCA2 ABCA7 ABCC1 ABCC9 ABHD15 ABHD4 ABLIM2 ACACA ACAT2 ACSM3 ACSS1 ACTR10 ACTRT2 ACVRL1 ADAM19 ADAMTS13 ADAMTS17 ADAMTS7 ADAMTSL5 ADARB2 ADAT3
ADCY2 ADCY7 ADCYAP1 ADD2 ADGB ADGRB1 ADGRB3 ADGRE2 ADGRE5 ADGRF3 ADGRF5 ADGRG6 ADGRL2 ADRA2C AFDN AGK AGPAT5 AGRN AHNAK AHNAK2 AHSG AIFM3 AJM1 AK9 AKAP1
AKAP9 AKT2 ALDH1B1 ALDH1L1 ALDH6A1 ALK ALMS1 AMBP AMDHD2 AMER1 AMFR AMH AMIGO1 AMIGO3 AMN1 ANAPC11 ANK3 ANKAR ANKLE1 ANKMY1 ANKRD17 ANKRD33B ANKRD34A ANKRD53 ANKS1A
ANKZF1 ANO10 ANO2 ANO4 ANO6 ANO8 ANPEP AP1M1 AP1M2 AP2A2 APBA3 APC APOB APOL6 AQP4 ARAP1 ARHGAP23 ARHGAP39 ARHGAP45 ARHGEF1 ARHGEF10 ARHGEF18 ARHGEF33 ARID1A ARID3C
ARL6IP6 ARMC7 ARMC9 ARNT ART5 ARV1 ASAP1 ASAP2 ASB10 ASB16 ASCC3 ASH1L ATAD3A ATAD3B ATAD3C ATE1 ATG2A ATM ATOH8 ATP12A ATP2A3 ATP6V0A4 ATP8B1 ATRX ATXN3
AUTS2 AVEN AVP B3GNT4 B4GALNT3 B4GALNT4 BAZ1B BAZ2B BCAS3 BCKDHB BCL11B BCL6 BCL9L BCLAF1 BCORL1 BDP1 BEND4 BICC1 BICD1 BICD2 BICDL2 BIRC6 BIRC8 BLK BLM
BLTP2 BMP1 BOLA3 BPIFC BRICD5 BRPF3 BRS3 BSCL2 BSDC1 BTBD2 C1QL2 C1QTNF1 C1QTNF6 C2CD2 C2CD3 CACNA1A CACNA1E CACNA1F CACNA1G CACNA1I CACNA2D3 CADM1 CADPS CALHM1 CALR
CAMSAP2 CAMTA1 CAMTA2 CAPN11 CAPN15 CARD10 CARS1 CASP14 CASP2 CASR CASS4 CASZ1 CATSPERG CBARP CC2D2A CCDC112 CCDC141 CCDC142 CCDC150 CCDC154 CCDC157 CCDC172 CCDC180 CCDC185 CCDC3
CCDC40 CCDC42 CCDC69 CCDC82 CCND1 CCNF CCNL2 CCT6A CD109 CD207 CD93 CDC14B CDC14C CDC42BPB CDC42EP1 CDCP1 CDH11 CDH13 CDH2 CDH23 CDH4 CDH7 CDH9 CDHR1 CDK13
CDK5R2 CDK5RAP2 CDKL2 CDKN1B CDKN2A CDR2L CDRT4 CDV3 CEACAM1 CEACAM5 CEACAM6 CEACAM7 CEBPZ CELF1 CELSR3 CENATAC CENPB CENPE CENPF CEP131 CEP63 CEP68 CERCAM CERS1 CES4A
CFAP20DC CFAP46 CFAP57 CFAP74 CFAP77 CFAP92 CFAP97D1 CGA CGAS CHADL CHD3 CHD5 CHGA CHPT1 CHRDL1 CHRFAM7A CHRNA7 CHST13 CLCN4 CLCNKA CLCNKB CLDN3 CLIC6 CLK3 CLMN
CLPTM1 CLYBL CNGB3 CNIH4 CNKSR1 CNN1 CNOT1 CNPY4 CNTNAP5 COL11A1 COL16A1 COL20A1 COL4A4 COL4A6 COL6A3 COL6A5 COL7A1 COL8A2 COL9A1 COMTD1 COPS4 CORO7 CPNE7 CR2 CRACDL
CRACR2A CRB2 CREBRF CREG2 CRIP1 CRTAP CRX CRYZL1 CSF2RB CSH1 CSH2 CSHL1 CSMD1 CSMD3 CST9 CST9L CST9LP1 CTC1 CTDSPL2 CTNNB1 CTNND2 CUL5 CUL7 CUL9 CUX1
CUX2 CXCR1 CYLD CYP17A1 CYP2B6 CYP2W1 CYP3A43 CYP3A5 CYP4F3 CYYR1 D2HGDH DAB2 DACH2 DAXX DAZ1 DAZ2 DAZ3 DAZ4 DAZAP1 DAZL DBN1 DCAF10 DCDC2B DCHS1 DCHS2
DDR2 DDX42 DDX46 DDX49 DENND11 DENND1A DENND1C DENND2A DENND6B DEPP1 DGCR8 DGKD DGKE DGLUCY DHCR24 DHCR7 DHH DHX29 DHX30 DHX33 DHX8 DIAPH2 DICER1 DIP2A DIP2B
DIPK1B DIS3 DKC1 DKK1 DLK1 DLL3 DLST DLX3 DLX5 DMD DMRT1 DMRT3 DNAH17 DNAH7 DNAH8 DNAI3 DNAJB2 DNAJC14 DNAJC2 DNAJC22 DNASE2 DNHD1 DNLZ DNMT1 DOC2A
DOC2B DOCK5 DOCK7 DOCK8 DOK2 DONSON DPEP3 DPP6 DPPA3 DRC10 DRC11 DSC1 DSC2 DSCAM DSCAML1 DSPP DSTYK DTYMK DUSP26 DYSF EBF4 ECE1 ECM2 EDC4 EDEM3
EDN3 EFCC1 EFL1 EFNA3 EGR3 EHD1 EIF1AX EIF1AY EIF3B EIF4G3 ELL2 ELL3 ELN ELP4 ELP5 EMC10 EMC7 EMSY EN1 ENKD1 ENPP4 ENTPD8 ENTREP3 EP300 EPB41L1
EPG5 EPHA2 EPHB3 EPPK1 EPS15L1 ERBB3 ERCC6 ERICH2 ESPL1 ESPNL ESS2 ESYT1 EVA1C EVC2 EVX2 EXOC6B EXOSC5 FADS2 FAM107A FAM110D FAM120C FAM151A FAM167A FAM171A2 FAM186B
FAM3A FAM47A FAM47B FAM47C FAM47DP FAM53A FAS FASTKD1 FAT1 FAT4 FBH1 FBN1 FBN2 FBXL19 FBXO17 FBXO6 FBXW4 FBXW5 FER1L6 FGD3 FGD4 FGF23 FGFR2 FGFR3 FGFR4
FHDC1 FHIP1A FHIP1B FHL1 FHOD1 FIZ1 FKBP15 FLCN FLG2 FLRT1 FLT1 FLYWCH1 FOSL1 FOXA1 FOXB2 FOXF2 FOXG1 FOXJ1 FOXK2 FOXM1 FOXO1 FOXP2 FOXS1 FPR2 FPR3
FRAS1 FREM1 FRYL FSCN2 FSIP2 FUBP1 FXYD1 FZD4 FZD8 FZR1 GABRA5 GABRR1 GAK GAL3ST1 GALC GALE GALK2 GALNT16 GAR1 GARIN5B GATA3 GATB GBF1 GBX1 GC
GCAT GCGR GDAP1L1 GDF1 GDF10 GEM GEMIN2 GET3 GFAP GFY GGACT GGCX GH1 GH2 GHDC GHRL GIGYF1 GIMAP6 GJB3 GJD2 GLCCI1 GLE1 GLI3 GLIS1 GLIS2
GMPPA GNAO1 GNAS GNL2 GOLGA5 GOLGB1 GOLPH3 GP6 GPATCH1 GPC3 GPNMB GPR153 GPR161 GPR26 GPR35 GPR4 GPR6 GPR65 GPRIN2 GPT2 GRIA1 GRID2IP GRIK1 GRIK3 GRIN1
GRIN2D GRM5 GSC GSE1 GSK3B GTF3C1 GUCY1A2 GYS1 GZMA H1-8 HAS1 HBEGF HDAC4 HDAC6 HDAC7 HDHD5 HECTD4 HECW2 HELZ2 HERC1 HES1 HFM1 HHEX HIC1 HMBS
HMGA2 HMGCLL1 HMX3 HNRNPK HOXA11 HOXB2 HOXB4 HOXD13 HOXD8 HP HPR HRNR HS3ST4 HS6ST1 HSP90AB1 HSP90AB3P HSPB6 HTR2C HUNK HVCN1 ICAM2 ICE1 ID4 IDH3G IDNK
IER5L IFFO1 IFITM2 IFITM3 IGF2R IGFN1 IGSF10 IGSF9B IL11RA IL12RB1 IL17RA IL1R1 IL24 IL2RB IL36RN IL4I1 IL6R IL6ST IL7R ILF3 INAVA INPP4A INSM1 INTS1 INTS14
INTS2 IPO9 IQSEC1 IRAK1 IRAK2 IRAK4 IRS1 IRS2 ISYNA1 ITGA11 ITGA2B ITGB3 ITIH2 JAK3 JARID2 JOSD2 KAT6A KBTBD11 KCNC1 KCNC3 KCNC4 KCNG1 KCNG2 KCNH2 KCNK12
KCNK7 KCNMA1 KCNQ3 KCNQ5 KCNS1 KCNS3 KCNT1 KDM2A KDM4B KDM4C KDM5A KDM5C KDM6A KDM6B KDM7A KDR KIAA0319 KIAA1614 KIAA1671 KIF13A KIF13B KIF26A KIF26B KIF2B KIF4A
KIF4B KIF5B KIF5C KIFBP KIT KITLG KL KLB KLC4 KLF4 KLHL21 KLHL25 KLHL29 KLHL30 KLHL34 KLRG2 KMT2A KMT2C KMT2D KMT2E KNDC1 KPNA2 KRT10 KRT35 KRT6A
KRT6B KRT6C KRT75 KRT76 KRT78 KRT84 KRTAP10-1 KRTAP10-10 KRTAP10-11 KRTAP10-12 KRTAP10-2 KRTAP10-3 KRTAP10-4 KRTAP10-5 KRTAP10-6 KRTAP10-8 KRTAP10-9 KRTAP13-2 KRTAP13-4 KRTAP16-1 KRTAP5-10 KRTAP5-2 KRTAP5-7 KRTAP9-2 KRTAP9-3
KRTAP9-4 KRTAP9-6 KRTAP9-7 KRTAP9-8 KRTAP9-9 KSR2 KTN1 LAG3 LAMA2 LAMB2 LAMB3 LAMC3 LARP4 LATS2 LCE3A LCE3B LCE3C LCE3D LCE3E LCMT1 LDLR LDLRAD2 LDLRAD3 LGALS4 LGR5
LIMA1 LIMD1 LMF1 LMTK3 LMX1B LONRF2 LONRF3 LPCAT3 LRCH4 LRFN1 LRGUK LRP1 LRP10 LRP1B LRP2 LRP4 LRRC1 LRRC14B LRRC36 LRRC45 LRRC58 LRRC73 LRRC74B LRRC75A LRRC8B
LRRC8C LRRC8E LRRK2 LRRN4 LRTM1 LSP1 LSS LTB4R LTBP3 LUC7L LVRN MACF1 MADCAM1 MAF MAFA MAFG MAGEB1 MAGEB2 MAGEB4 MAGEB6 MAGEB6B MAGEC2 MAGEL2 MAK MALRD1
MAMDC4 MAML3 MAN2B2 MANBA MANEA MAP1A MAP2K7 MAP3K2 MAP3K4 MAP3K5 MAP3K7 MAP3K9 MAP4 MAPK4 MAPK8IP3 MAPKAPK2 MAPT MARCHF10 MASP2 MAST1 MATK MBD2 MBNL2 MCM3AP MCPH1
MDGA1 ME1 ME3 MED14 MED24 MEIS2 MELK MEOX1 METRNL METTL13 METTL24 MFHAS1 MFSD12 MGA MGAM2 MGLL MICAL2 MICALL1 MICALL2 MICU2 MIER2 MKNK1 MLIP MMP2 MMP21
MMRN2 MN1 MNMIP1 MNX1 MON1A MORC2 MOV10L1 MPL MPP3 MPRIP MRGBP MRGPRE MROH2A MROH7 MRPL1 MRPL15 MRPS26 MRPS5 MRTFA MRTFB MST1 MST1L MTARC1 MTCH1 MTCL3
MTERF1 MTHFD2L MTHFS MTMR7 MTO1 MUC13 MUC16 MUC17 MUC2 MUC4 MUC5B MUC6 MUTYH MXD4 MXI1 MYBPC2 MYBPC3 MYCL MYCLP1 MYDGF MYH11 MYH14 MYH6 MYH7B MYH9
MYLK MYO15A MYO1A MYO1E MYO1F MYO9B MYOG MYOM1 MYOM2 MYRFL MYT1L N4BP1 NAA16 NAB1 NAF1 NAGLU NAGPA NAGS NBEAL1 NBEAL2 NCAN NCAPD2 NCAPG2 NCOA1 NCOA3
NDC1 NDC80 NDUFS1 NDUFS7 NDUFS8 NEBL NEFH NEK2 NELL2 NEMF NEO1 NES NETO1 NEURL1B NEURL4 NEUROD2 NF1 NGEF NHLH2 NHSL2 NIBAN2 NID2 NISCH NKX2-1 NKX6-1
NLRC3 NLRX1 NNAT NOA1 NOD1 NOD2 NODAL NOL12 NOL6 NOS2 NOTCH3 NOXA1 NPFFR1 NPR1 NR1H2 NR2E3 NR4A3 NR5A2 NRAS NRCAM NRG3 NRXN2 NRXN3 NSMAF NT5C1B
NT5C1B-RDH14 NTHL1 NUCB1 NUDT8 NUFIP2 NUP210L NUP214 NUP98 NUPR2 NWD1 NXF1 NXF3 NYNRIN OAT OBSCN ONECUT2 OPN3 OR10H1 OR10H2 OR10H5 OR10P1 OR1E1 OR1E3 OR1I1 OR2L2
OR2L3 OR2L5 OR2L8 OR4A15 OR52E6 OR52E8 OR52N4 OR52W1 OR56B1 OR5D18 OR5T3 OR8B4 OR8U3 OSCAR OSGEP OSM OTOF OTOG OXA1L P3H4 P4HTM PA2G4 PAK3 PALM3 PAN2
PAN3 PANK4 PAPLN PAPPA2 PAQR3 PARD6B PARP11 PARP12 PAX3 PBX3 PBXIP1 PC PCDH10 PCDHA6 PCDHA8 PCDHA9 PCDHB10 PCDHB9 PCDHGA5 PCNX3 PCYOX1 PDCD11 PDCD7 PDE1A PDE1B
PDE3B PDE8A PDE8B PDGFB PDIA2 PDILT PDLIM2 PDLIM5 PDX1 PDXK PEPD PER1 PEX1 PEX5 PEX6 PFKP PGLS PGLYRP1 PGM5 PGR PHACTR2 PHC1 PHC2 PHKA2 PHKB
PHLDA2 PHLDB2 PHOSPHO2 PHOX2A PHYH PI4KA PIANP PIEZO1 PIF1 PIGZ PIK3C2G PIK3C3 PIK3CB PIK3R2 PITPNM1 PITPNM2 PITPNM3 PKD1 PKD1L1 PKDREJ PKP2 PLA2G2F PLAG1 PLCB2 PLCH2
PLD6 PLEKHA1 PLEKHG1 PLEKHG3 PLEKHH1 PLOD1 PLOD3 PLXNB2 PLXND1 PM20D1 PMEPA1 PNISR PNLIPRP1 PNN PNPLA2 PNPLA7 PODN POLB POLD1 POLE POMGNT1 POP4 POU3F3 POU4F2 PPARA
PPFIA2 PPP1R12B PPP1R37 PPP4R3B PPRC1 PRAF2 PRB1 PRB2 PRB3 PRB4 PRDM11 PRDM12 PRDM2 PRG4 PRH1 PRH2 PRICKLE1 PRICKLE3 PRIM2 PRKAG3 PRKCD PRKD1 PRKD2 PRKDC PRKN
PRKX PRKY PRR12 PRSS16 PRTN3 PRX PSD PSD4 PSG1 PSG3 PSG4 PSG6 PSG7 PSG8 PSG9 PSMC5 PSME4 PTDSS2 PTGER3 PTK2B PTK7 PTPN23 PTPN3 PTPRD PTPRF
PURB PWWP2A RAB32 RAB3IL1 RAI1 RAI2 RALGDS RAPGEF4 RAPGEFL1 RAPH1 RARA RARB RASGRF2 RB1CC1 RBFOX2 RBM15B RBM41 RBM47 RBM6 RC3H2 RCN1 RCN2 RCOR1 RDH13 REV3L
REX1BD RFX1 RGL3 RGMA RGS7BP RHBDD2 RHCG RILPL1 RIMKLB RIMS4 RLF RMP64 RNF126 RNF157 RNF166 RNF2 RNF213 RNF214 RNF34 RNF40 RO60 ROBO3 ROCK2 RP1 RPL21
RPL6 RPRD2 RPS6KA4 RPS6KA5 RPTOR RRP15 RSPH6A RTL1 RTL9 RUBCN RUNX3 RYR1 RYR3 S1PR5 SACK1C SACK1E SACK1F SACK1G SALL3 SALL4 SAMD1 SAMD5 SAMHD1 SAMTOR SARDH
SBK1 SBNO1 SBNO2 SCAF1 SCAF4 SCN1A SCN2B SCN3A SCN5A SCN7A SCNN1G SCP2 SDHA SDHD SDK2 SEMA3G SEMA4B SEPTIN5 SERINC3 SERPINB6 SETD1B SETD2 SF1 SF3B1 SF3B4
SFMBT2 SFN SFTPA1 SFTPA2 SFXN4 SH2B3 SH2D2A SH2D3C SH3BP2 SHANK1 SHANK3 SHB SHE SHISA2 SHISA8 SHOC1 SHROOM4 SIGIRR SIGMAR1 SIK3 SIPA1L3 SIRAL2 SKIDA1 SLAIN1 SLC12A1
SLC12A2 SLC13A2 SLC14A2 SLC16A2 SLC16A3 SLC16A4 SLC22A10 SLC22A25 SLC22A9 SLC25A10 SLC25A14 SLC25A27 SLC25A48 SLC2A13 SLC2A14 SLC2A3 SLC2A6 SLC30A10 SLC30A9 SLC34A2 SLC35E1 SLC35F5 SLC36A1 SLC37A2 SLC39A14
SLC3A2 SLC45A1 SLC4A10 SLC4A3 SLC5A11 SLC61A1 SLC6A6 SLC7A10 SLC8A2 SLC9A6 SLC9A7 SLFNL1 SLIT2 SLK SLTM SMARCA4 SMG1 SMIM23 SMU1 SNED1 SNTB2 SNX13 SNX7 SNX9 SOWAHA
SOWAHB SOWAHC SOX1 SOX15 SOX18 SOX9 SP5 SP8 SP9 SPACA1 SPAG5 SPAG9 SPATA20 SPATA31E1 SPATS2L SPECC1L SPEF2 SPEG SPESP1 SPG7 SPIRE2 SPN SPNS2 SPON2 SPTBN4
SPTBN5 SREBF1 SREBF2 SRGAP1 SRL SRMS SRP19 SRP9 SRRM1 SRRM2 SRSF11 SSH1 ST7 STAB1 STAB2 STAT4 STAT5B STEEP1 SUPT5H SUPT6H SURF6 SUV39H1 SVEP1 SVOP SYK
SYNE1 SYNE2 SYT6 SYTL3 TAB1 TAF1 TAF1L TAF4 TAOK2 TARM1 TAS1R2 TAS2R19 TAS2R20 TAS2R30 TAS2R31 TAS2R33 TAS2R36 TAS2R43 TAS2R45 TAS2R46 TAS2R50 TASOR2 TATDN1 TBC1D10B TBC1D10C
TBC1D22A TBPL2 TBX18 TBX2 TBXA2R TCTN1 TDRD3 TDRD6 TDRD9 TEAD2 TEC TECPR2 TEKT3 TEKTIP1 TELO2 TEP1 TERT TEX13C TEX2 TEX26 TFCP2L1 TGOLN2 TGS1 THAP4 THBS1
THBS2 THBS4 THEMIS2 THSD7B TIMELESS TIMMDC1 TLCD3B TLE3 TLE4 TLL2 TM9SF2 TMC5 TMC8 TMCC3 TMCO5A TMEM145 TMEM160 TMEM161B TMEM214 TMEM256 TMEM259 TMEM44 TMEM64 TMEM67 TMPO
TMPRSS6 TNC TNFAIP3 TNFRSF1A TNKS2 TNNC2 TNPO1 TOMM22 TOMM40L TONSL TP53 TP53BP1 TP53I13 TP73 TPRN TRABD2B TRAFD1 TRAK1 TRAPPC4 TRAPPC5 TREML2 TREX2 TRIM24 TRIM37 TRIM58
TRIM59 TRIM62 TRIM65 TRIM67 TRIOBP TRIP10 TROAP TRPC3 TRPC7 TRPM5 TRPM8 TRRAP TSC2 TSEN2 TSHR TSHZ2 TSHZ3 TSKS TSLIG3A TSPAN33 TSPOAP1 TTBK1 TTBK2 TTC6 TTC7A
TTI2 TTK TTLL12 TTLL3 TTN TUT1 TUT4 TXK TXNDC15 TYMP UBC UBE2B UBR1 UBR4 UGGT1 ULBP1 ULBP2 ULBP3 ULK4 UMOD UMODL1 UNC13B UNC5D UNC79 UNC80
UNK UPF2 USP1 USP17L1 USP17L10 USP17L11 USP17L12 USP17L13 USP17L15 USP17L17 USP17L18 USP17L19 USP17L2 USP17L20 USP17L21 USP17L22 USP17L24 USP17L25 USP17L26 USP17L27 USP17L28 USP17L29 USP17L3 USP17L30 USP17L4
USP17L5 USP17L6P USP17L7 USP17L8 USP4 USP6NL USP9X USP9Y UTF1 UTP18 UTP25 VANGL2 VCAN VDAC1 VGLL3 VGLL4 VN1R2 VN1R3 VN1R4 VPS13A VPS37D VPS9D1 VSTM5 VSX2 VWA1
VWF WDFY3 WDR12 WDR59 WDR62 WDR97 WEE1 WFIKKN2 WIZ WNK4 WNT10B WRNIP1 WTIP WWC1 WWC2 WWP2 XIAP XIRP2 XK XKR7 XPNPEP3 XPO1 XRN2 XXYLT1 XYLT2
YIF1B YJEFN3 ZBBX ZBTB17 ZBTB26 ZBTB4 ZBTB40 ZC3H3 ZC3H6 ZCCHC24 ZCCHC7 ZDHHC1 ZFP30 ZFP82 ZFPM1 ZFR2 ZFTRAF1 ZKSCAN3 ZKSCAN4 ZKSCAN5 ZMAT1 ZNF107 ZNF117 ZNF142 ZNF143
ZNF146 ZNF148 ZNF174 ZNF185 ZNF208 ZNF219 ZNF235 ZNF236 ZNF268 ZNF276 ZNF335 ZNF341 ZNF358 ZNF362 ZNF385C ZNF431 ZNF469 ZNF471 ZNF484 ZNF486 ZNF490 ZNF506 ZNF516 ZNF579 ZNF595
ZNF679 ZNF708 ZNF716 ZNF718 ZNF722 ZNF726 ZNF728 ZNF729 ZNF732 ZNF735 ZNF775 ZNF777 ZNF780A ZNF831 ZNF853 ZNF880 ZNF90 ZNF91 ZNF99 ZSCAN10 ZSWIM8 ZXDA ZXDB ZYX

Set: PMC8684775-CTM2-11-e640-s002.xlsx-Sheet1-Table S3 MAF File Of The CCS Samples MAF
Study: PMC8684775
